Disease: NIGHT BLINDNESS, CONGENITAL STATIONARY, TYPE 2A
Species: Homo sapiens
Database: DisGeNET, curated associations
UMLS: C1848172
Class: Disease or Syndrome

Associated genes (12):
- CACNA1F (calcium voltage-gated channel subunit alpha1 F): score 1.00; CTD, GENOMICS_ENGLAND, UNIPROT; 8 papers
- NYX (nyctalopin): score 0.40; CTD; 0 papers
- GNAT1 (G protein subunit alpha transducin 1): score 0.30; CTD; 0 papers
- GNB3 (G protein subunit beta 3): score 0.30; CTD; 0 papers
- GRM6 (glutamate metabotropic receptor 6): score 0.30; CTD; 0 papers
- TRPM1 (transient receptor potential cation channel subfamily M member 1): score 0.30; CTD; 0 papers
- PDE6B (phosphodiesterase 6B): score 0.30; CTD; 1 papers
- RHO (rhodopsin): score 0.30; CTD; 1 papers
- SAG (S-antigen visual arrestin): score 0.30; CTD; 1 papers
- SLC24A1 (solute carrier family 24 member 1): score 0.30; CTD; 0 papers
- LRIT3 (leucine rich repeat, Ig-like and transmembrane domains 3): score 0.30; CTD; 0 papers
- GPR179 (G protein-coupled receptor 179): score 0.30; CTD; 0 papers
